Organism: Canis lupus familiaris
Source: Gene Ontology annotations
Aspect: biological process
Evidence codes: IBA biological aspect of ancestor; IEA electronic annotation

Genes annotated directly (1):
- IMPA1: involved in, IBA; IEA

Genes annotated directly: involved in, IEA (4):
- PPIP5K1 (diphosphoinositol pentakisphosphate kinase 1)
- IMPA2
- PPIP5K2 (diphosphoinositol pentakisphosphate kinase 2)
- SLC5A3 (solute carrier family 5 member 3)

Further genes annotated to more specific terms (1):
MIOX

GO term: inositol metabolic process
The chemical reactions and pathways involving inositol, 1,2,3,4,5,6-cyclohexanehexol, a growth factor for animals and microorganisms.
Identifier: GO:0006020
Synonyms: inositol metabolism; vitamin Bh metabolic process; vitamin Bh metabolism
Parent terms: is a polyol metabolic process
Child terms with annotated genes: inositol biosynthetic process (2); inositol catabolic process (1)
